Organism: Macaca mulatta
Source: Gene Ontology annotations
Aspect: biological process
Evidence codes: IEA electronic annotation

Genes annotated directly (1):
- FGF1 (fibroblast growth factor 1): involved in, IEA

Further genes annotated to more specific terms (39):
SMAD6 PKD1 SMAD5 SMAD3 BMPER BMP7 BMP4 SOX9 GATA3 PAX8 LOC114673061 NOG LHX1 WNT11 ARG2 SFRP1 FOXJ1 TGFB1 GREM1 OSR1 PAX2 KIF26B HES1 CALB1 SMAD1
GPC3 PKD2 CER1 BMP2 HS3ST3A1 FOXD1 CRLF1 WT1 EPCAM SMAD2 FGF2 SLIT2 SIX1 SMAD7

GO term: mesonephric epithelium development
The process whose specific outcome is the progression of an epithelium in the mesonephros over time, from its formation to the mature structure. An epithelium is a tissue that covers the internal or external surfaces of an anatomical structure.
Identifier: GO:0072163
Parent terms: is a kidney epithelium development; part of mesonephros development
Child terms with annotated genes: mesonephric tubule development (40)
